Organism: Homo sapiens
Source: Harmonizome dataset GO Biological Process Annotations 2025
Set type: biological process
Association: gene-biological process associations from curated gene annotations
Measurement: association by literature curation

Genes (38):
ACVRL1 ADAMTS9 ADGRB1 AGTR2 ANGPT2 ANGPT4 APOE APOH ATP2B4 BMP10 CSNK2B DAB2IP DCN DLL4 DNAJA4 FGF13 GADD45A GDF2 HMGB1 JUP KRIT1 MECP2 MEF2C NOTCH1 NR2F2
PPARG PTPRM RGCC SLC48A1 SLIT2 SP100 STC1 SVBP SYNJ2BP TGFB1 THBS1 TNF VASH1

Gene set: negative regulation of endothelial cell migration
Any process that decreases the rate, frequency, or extent of the orderly movement of an endothelial cell into the extracellular matrix to form an endothelium. (Gene Ontology, GO_0010596)
Link: http://amigo.geneontology.org/amigo/term/GO:0010596
